Disease: Fetal Weight
Species: Homo sapiens
Database: Rat Genome Database disease ontology annotations
Description: The weight of the FETUS in utero. It is usually estimated by various formulas based on measurements made during PRENATAL ULTRASONOGRAPHY.
Identifier: DOID:9000041
Synonyms: Fetal Body Weight; Fetal Body Weights; Fetal Weights
Parent terms: is a Body Weight
Evidence codes: EXP inferred from experiment

Genes annotated directly (1):
- NFE2L2 (NFE2 like bZIP transcription factor 2): EXP from CTD PMID:35204234
